Phenotype: increased birth body size
Species: Mus musculus
Database: Mouse Genome Informatics, Mammalian Phenotype annotations of single-gene genotypes
Description: increase in average body size at birth compared to controls
Identifier: MP:0009702
Parent terms: is a abnormal birth body size
Child terms with annotated genes: increased birth weight (3)

Genes whose perturbation gives this phenotype (3):
- Gnas (GNAS complex locus): Gnas<tm1Lsw>/Gnas<+> PMID:9671744
- Grb10 (growth factor receptor bound protein 10): Grb10<Gt(Betageo)1Ward>/Grb10<Gt(Betageo)1Ward> PMID:12829789; Grb10<Gt(Betageo)1Ward>/Grb10<+> PMID:12829789
- Igf2r (insulin-like growth factor 2 receptor): Igf2r<tm2Arge>/Igf2r<+> PMID:8806828; Igf2r<tm1Arge>/Igf2r<+> PMID:8806828; Igf2r<tm2Arge>/Igf2r<tm2Arge> PMID:8806828; 2 more

Further genes annotated to more specific terms (1):
- Lepr (leptin receptor)
